Organism: Xenopus laevis
Source: Alliance of Genome Resources disease annotations
Evidence codes: IEA electronic annotation

Associated genes (2):
- herc2.L (HECT and RLD domain containing E3 ubiquitin protein ligase 2 L homeolog): implicated via orthology, IEA based on HERC2 (Hsa)
- herc2.S (HECT and RLD domain containing E3 ubiquitin protein ligase 2 S homeolog): implicated via orthology, IEA based on HERC2 (Hsa)

Disease: autosomal recessive intellectual developmental disorder 38
An autosomal recessive intellectual developmental disorder that has material basis in homozygous mutation in the HERC2 gene on chromosome 15q13.
Identifier: DOID:0081203
Synonyms: developmental delay with autism spectrum disorder and gait instability; mental retardation, autosomal recessive 38; MRT38
Parent terms: is a autosomal recessive intellectual developmental disorder
